SPTBN1 (Homo sapiens): relations recorded in curated interaction databases (part 2 of 2)

SPTBN1 interacts with MAPK14 (IntAct/BioGRID) [PMID 20936779, 28877994]; MAPRE1 (IntAct/BioGRID) [PMID 26496610, 35271311]; MAPT (IntAct) [PMID 35063084]; MARCKS (IntAct/BioGRID) [PMID 28877994, 34079125]; MARCKSL1 (IntAct) [PMID 28877994]; MATR3 (IntAct) [PMID 28877994]; MCM3 (IntAct/BioGRID) [PMID 28877994, 35831314]; MCM5 (IntAct/BioGRID) [PMID 26344197, 28877994, 35831314]; MDH1 (IntAct) [PMID 28877994]; MDH2 (IntAct) [PMID 28877994]; MED4 (IntAct) [PMID 28877994]; MEF2C (IntAct/BioGRID) [PMID 20936779]; METTL14 (IntAct/BioGRID) [PMID 29507755, 36597993]; MFGE8 (IntAct) [PMID 28877994]; MICAL3 (IntAct) [PMID 27528609]; MICALL1 (IntAct) [PMID 28877994]; MISP (IntAct) [PMID 28877994]; MOB4 (BioGRID) [PMID 22863883, 37536630]; MOCOS (IntAct) [PMID 28877994]; MOV10 (IntAct) [PMID 28877994]; MPRIP (IntAct) [PMID 28877994]; MSI2 (IntAct) [PMID 28877994]; MSX2 (BioGRID) [PMID 35356984]; MTUS1 (IntAct) [PMID 28877994]; MTUS2 (IntAct) [PMID 28877994].
SPTBN1 interacts with MTX1 (BioGRID) [PMID 31536960]; MVP (IntAct) [PMID 28877994]; MYBL2 (BioGRID) [PMID 18548008]; MYC (BioGRID) [PMID 29467282, 35013218]; MYH9 (IntAct/BioGRID) [PMID 26496610, 28877994, 35831314]; MYL12B (IntAct) [PMID 28877994]; MYL6 (IntAct) [PMID 28877994]; MYO18A (IntAct/BioGRID) [PMID 26496610, 28877994]; MYO19 (IntAct/BioGRID) [PMID 26496610]; MYO1B (IntAct) [PMID 28877994]; MYO1C (IntAct/BioGRID) [PMID 26496610]; MYO1D (IntAct) [PMID 28877994]; MYO5C (IntAct/BioGRID) [PMID 26496610]; MYO6 (IntAct) [PMID 28877994]; MYOF (IntAct) [PMID 28877994]; NACA (IntAct) [PMID 28877994]; NAGK (IntAct) [PMID 28877994]; NAP1L1 (IntAct) [PMID 28877994]; NAPA (IntAct) [PMID 28877994]; NAPG (IntAct) [PMID 28877994]; NCAPD3 (BioGRID) [PMID 26344197]; NCBP1 (IntAct) [PMID 28877994]; NCBP3 (IntAct) [PMID 32960270]; NCL (IntAct) [PMID 28877994]; NDE1 (IntAct) [PMID 28877994].
SPTBN1 interacts with NDUFS2 (IntAct) [PMID 28877994]; NECAP1 (IntAct) [PMID 28877994]; NEDD8 (IntAct/BioGRID) [PMID 21145461]; NENF (BioGRID) [PMID 22939629]; NF2 (IntAct/BioGRID/HPRD) [PMID 9537418, 11535133, 11779178]; NFE2L2 (IntAct) [PMID 34591642]; NFKB1 (IntAct) [PMID 20195357]; NHERF2 (IntAct) [PMID 28877994]; NOP53 (BioGRID) [PMID 21866423]; NPM1 (IntAct) [PMID 28877994]; NRAS (BioGRID) [PMID 30442766]; NRIP1 (IntAct) [PMID 35914814]; NSF (IntAct) [PMID 28877994]; NTRK1 (BioGRID) [PMID 25921289]; NUDC (IntAct) [PMID 28877994]; NUDCD2 (BioGRID) [PMID 32665550]; NUFIP2 (IntAct) [PMID 28877994]; NUMB (IntAct) [PMID 28877994]; NUPR1 (BioGRID) [PMID 32780723]; NWD1 (IntAct) [PMID 28877994]; NXF1 (BioGRID) [PMID 26344197]; OAS1 (IntAct) [PMID 28877994]; OAT (IntAct) [PMID 28877994]; OCLN (IntAct/BioGRID) [PMID 28877994, 34079125]; OCRL (IntAct) [PMID 25107275, 28877994].
SPTBN1 interacts with OGT (IntAct/HPRD) [PMID 17000644, 28877994]; OLA1 (IntAct) [PMID 28877994]; OSBPL8 (IntAct) [PMID 28877994]; P4HB (IntAct) [PMID 28877994]; PA2G4 (IntAct) [PMID 28877994]; PABPC1 (IntAct) [PMID 28877994]; PACSIN1 (IntAct/BioGRID) [PMID 20936779]; PACSIN2 (IntAct) [PMID 28877994]; PAGE4 (BioGRID) [PMID 32698014]; PAICS (IntAct) [PMID 28877994]; PALM (IntAct) [PMID 28877994]; PALM2AKAP2 (IntAct) [PMID 28877994]; PALM3 (IntAct) [PMID 28877994]; PALS1 (IntAct) [PMID 28877994]; PAN2 (BioGRID) [PMID 23398456]; PARP12 (HPRD) [PMID 17000644]; PATL1 (IntAct) [PMID 28877994]; PAWR (IntAct) [PMID 28877994]; PBXIP1 (IntAct) [PMID 28877994]; PCBP1 (IntAct) [PMID 28877994]; PCBP2 (IntAct) [PMID 28877994]; PCLAF (BioGRID) [PMID 21628590]; PCNA (IntAct) [PMID 28877994]; PCNT (IntAct) [PMID 35914814]; PCYT1A (IntAct) [PMID 28877994].
SPTBN1 interacts with PDHA1 (IntAct) [PMID 28877994]; PDLIM1 (IntAct) [PMID 28877994]; PDLIM2 (IntAct) [PMID 28877994]; PDLIM5 (BioGRID) [PMID 35831314]; PDLIM7 (IntAct/BioGRID) [PMID 26496610]; PDP1 (IntAct/BioGRID) [PMID 27880917]; PFN1 (BioGRID) [PMID 33596420, 34079125]; PGD (IntAct) [PMID 28877994]; PGK1 (IntAct) [PMID 28877994]; PHB2 (IntAct) [PMID 28877994]; PHGDH (IntAct) [PMID 28877994]; PHIP (BioGRID) [PMID 29089422]; PIAS1 (BioGRID) [PMID 34537242]; PICALM (IntAct) [PMID 28877994]; PICK1 (IntAct) [PMID 31413325]; PIH1D1 (BioGRID) [PMID 28515276]; PIK3C2A (IntAct) [PMID 28877994]; PIK3CA (IntAct) [PMID 34591642]; PIK3R2 (BioGRID) [PMID 19380743]; PIM3 (IntAct/BioGRID) [PMID 32707033]; PINK1 (BioGRID) [PMID 31300519]; PJA1 (BioGRID) [PMID 16247473]; PKNOX1 (IntAct) [PMID 35914814]; PLBD1 (IntAct) [PMID 28877994]; PLCB1 (IntAct/BioGRID) [PMID 20936779].
SPTBN1 interacts with PLEKHA4 (BioGRID) [PMID 31091453]; PLEKHA5 (IntAct/BioGRID) [PMID 20936779]; PLEKHA7 (IntAct) [PMID 28877994]; PLEKHG3 (IntAct) [PMID 28877994]; PLIN3 (IntAct) [PMID 28877994]; PLS1 (IntAct) [PMID 28877994]; PLS3 (IntAct) [PMID 28877994]; PNN (IntAct) [PMID 28877994]; POC5 (IntAct) [PMID 35709258]; POLDIP2 (IntAct) [PMID 28877994]; PON2 (IntAct) [PMID 28877994]; POTEE (IntAct) [PMID 28877994]; POU2F1 (BioGRID) [PMID 22939629]; PPA1 (IntAct) [PMID 28877994]; PPL (IntAct) [PMID 28877994]; PPM1B (IntAct/BioGRID) [PMID 27880917]; PPME1 (IntAct) [PMID 28877994]; PPP1CA (IntAct) [PMID 28877994]; PPP1CB (IntAct/BioGRID) [PMID 26496610, 28877994]; PPP1CC (BioGRID) [PMID 30344098]; PPP1R10 (HPRD) [PMID 17000644]; PPP1R12A (IntAct) [PMID 28877994]; PPP1R9B (IntAct) [PMID 28877994]; PPP2CB (IntAct) [PMID 28877994]; PPP2R1A (IntAct) [PMID 28877994].
SPTBN1 interacts with PPT1 (BioGRID) [PMID 26217791]; PRC1 (BioGRID) [PMID 31586073]; PRDM12 (HPRD) [PMID 11274145]; PRKACA (IntAct/HPRD) [PMID 17088250, 28877994]; PRKAG1 (IntAct) [PMID 28877994]; PRKAR1A (IntAct) [PMID 20195357]; PRKN (BioGRID) [PMID 35256949, 35509820]; PRMT1 (IntAct/BioGRID) [PMID 28877994, 34728620]; PRMT5 (IntAct) [PMID 28877994]; PROCR (IntAct) [PMID 28877994]; PRPSAP2 (IntAct) [PMID 28877994]; PRSS8 (IntAct) [PMID 28877994]; PSMA7 (BioGRID) [PMID 22939629]; PSMC5 (IntAct) [PMID 28877994]; PSMC6 (IntAct) [PMID 28877994]; PSMD11 (IntAct/BioGRID) [PMID 28877994, 35831314]; PSMD13 (IntAct) [PMID 28877994]; PSMD14 (BioGRID) [PMID 30745168]; PSMD6 (IntAct) [PMID 28877994]; PSMD7 (IntAct/BioGRID) [PMID 28877994, 35831314]; PTBP1 (IntAct) [PMID 28877994]; PTEN (BioGRID) [PMID 26561776]; PTP4A2 (IntAct/BioGRID) [PMID 27880917]; PURA (IntAct) [PMID 28877994]; PYGO1 (IntAct/BioGRID) [PMID 20936779].
SPTBN1 interacts with QARS1 (IntAct) [PMID 28877994]; QPRT (IntAct) [PMID 28877994]; RAB11A (BioGRID) [PMID 34079125, 35271311]; RAB2A (BioGRID) [PMID 34079125]; RAB35 (BioGRID) [PMID 34079125]; RAB5C (BioGRID) [PMID 34079125]; RABL2A (BioGRID) [PMID 22939629]; RAC1 (BioGRID) [PMID 31871319]; RAC2 (BioGRID) [PMID 31871319]; RAC3 (BioGRID) [PMID 31871319]; RAD18 (BioGRID) [PMID 27377895]; RAE1 (IntAct) [PMID 28877994]; RAF1 (BioGRID) [PMID 36244648]; RAI14 (IntAct) [PMID 28877994]; RALBP1 (IntAct) [PMID 28877994]; RALY (IntAct) [PMID 28877994]; RARS1 (IntAct) [PMID 28877994]; RBAK (HPRD) [PMID 17000644]; RBBP5 (IntAct) [PMID 28877994]; RBM4 (IntAct) [PMID 28877994]; RBM8A (BioGRID) [PMID 22939629]; RC3H1 (BioGRID) [PMID 30209976]; RC3H2 (BioGRID) [PMID 30209976]; RCN1 (IntAct) [PMID 28877994]; RDX (IntAct) [PMID 28877994].
SPTBN1 interacts with REPS1 (IntAct) [PMID 28877994]; RFC4 (IntAct) [PMID 28877994]; RHOA (BioGRID) [PMID 31871319]; RHOB (BioGRID) [PMID 31871319, 34079125]; RHOC (BioGRID) [PMID 31871319]; RHOD (BioGRID) [PMID 31871319]; RHOF (BioGRID) [PMID 31871319]; RHOG (BioGRID) [PMID 31871319]; RHOH (BioGRID) [PMID 31871319]; RHOJ (BioGRID) [PMID 31871319]; RHOQ (BioGRID) [PMID 31871319]; RHOU (BioGRID) [PMID 31871319]; RHOV (BioGRID) [PMID 31871319]; RINT1 (IntAct/HPRD) [PMID 16169070]; RIPK3 (IntAct) [PMID 14743216]; RND1 (BioGRID) [PMID 31871319]; RND2 (BioGRID) [PMID 31871319]; RND3 (BioGRID) [PMID 31871319]; RNF146 (IntAct) [PMID 21799911]; RNF4 (BioGRID) [PMID 29180619, 32521226]; RNF8 (BioGRID) [PMID 35831895]; RNH1 (IntAct) [PMID 28877994]; RP2 (IntAct) [PMID 28877994]; RPA1 (BioGRID) [PMID 24332808]; RPA2 (BioGRID) [PMID 24332808].
SPTBN1 interacts with RPA3 (BioGRID) [PMID 24332808]; RPL4 (IntAct) [PMID 28877994]; RPL5 (IntAct) [PMID 28877994]; RPL6 (IntAct) [PMID 28877994]; RPLP0 (IntAct) [PMID 28877994]; RPN1 (IntAct) [PMID 28877994]; RPN2 (BioGRID) [PMID 36168628]; RPRD1B (IntAct) [PMID 28877994]; RPS2 (BioGRID) [PMID 35831314]; RPS3A (IntAct/BioGRID) [PMID 30021884]; RPSA (IntAct) [PMID 28877994]; RRAGA (BioGRID) [PMID 35831314]; RRBP1 (IntAct) [PMID 28877994]; RREB1 (HPRD) [PMID 17000644]; RSBN1 (HPRD) [PMID 17000644]; RSPRY1 (IntAct) [PMID 28877994]; RTF2 (IntAct) [PMID 28877994]; SAFB (IntAct) [PMID 28877994]; SASH1 (BioGRID) [PMID 30480076]; SCARB2 (IntAct/BioGRID) [PMID 30833792]; SCRN1 (BioGRID) [PMID 35831314]; SDC4 (IntAct) [PMID 28877994]; SDCCAG8 (IntAct) [PMID 27224062]; SEC13 (IntAct) [PMID 28877994]; SEC23A (IntAct) [PMID 28877994].
SPTBN1 interacts with SEC23B (IntAct) [PMID 28877994]; SEC24C (IntAct) [PMID 28877994]; SEH1L (IntAct) [PMID 28877994]; SEMA7A (IntAct) [PMID 28877994]; SEPHS1 (IntAct) [PMID 28877994]; SEPTIN2 (IntAct) [PMID 28877994]; SEPTIN7 (IntAct) [PMID 28877994]; SEPTIN8 (BioGRID) [PMID 21866423]; SERPINB1 (IntAct) [PMID 28877994]; SERPINH1 (IntAct) [PMID 28877994]; SET (IntAct) [PMID 28877994]; SETD1A (IntAct) [PMID 28877994]; SF1 (IntAct) [PMID 28877994]; SFN (BioGRID) [PMID 35831314]; SFPQ (IntAct) [PMID 28877994]; SGF29 (IntAct) [PMID 28877994]; SGTA (IntAct) [PMID 28877994]; SH3BP5 (IntAct/BioGRID) [PMID 17043677, 31413325]; SH3GL1 (IntAct) [PMID 28877994]; SH3KBP1 (IntAct) [PMID 28877994]; SHC1 (BioGRID) [PMID 19380743]; SHKBP1 (IntAct) [PMID 28877994]; SIPA1L3 (IntAct) [PMID 28877994]; SIRT7 (BioGRID) [PMID 22586326]; SLBP (IntAct) [PMID 28877994].
SPTBN1 interacts with SLC2A1 (IntAct) [PMID 28877994]; SLC2A3 (IntAct) [PMID 28877994]; SLC3A2 (IntAct) [PMID 28877994]; SMAD2 (BioGRID) [PMID 12543979]; SMAD3 (BioGRID/HPRD) [PMID 12543979]; SMAD4 (BioGRID/HPRD) [PMID 12543979]; SMAD9 (BIND/IntAct/BioGRID/HPRD) [PMID 15231748]; SMN1 (IntAct) [PMID 28877994]; SMN2 (IntAct) [PMID 28877994]; SMPDL3B (IntAct) [PMID 28877994]; SMTN (IntAct) [PMID 28877994]; SMURF1 (BioGRID) [PMID 23184937]; SNAPIN (IntAct/BioGRID) [PMID 23414517]; SNCA (IntAct/BioGRID) [PMID 18614564, 22771809]; SNRNP70 (IntAct) [PMID 28877994]; SNW1 (IntAct/BioGRID) [PMID 20467437, 28877994]; SNX9 (IntAct) [PMID 28877994]; SOCS1 (BioGRID) [PMID 33754058]; SOD1 (BioGRID) [PMID 22939629]; SORBS1 (IntAct) [PMID 28877994]; SORBS2 (IntAct) [PMID 28877994]; SORBS3 (IntAct) [PMID 28877994]; SORD (IntAct) [PMID 28877994]; SOX2 (IntAct/BioGRID) [PMID 35140242]; SPDL1 (BioGRID) [PMID 30258100].
SPTBN1 interacts with SPECC1 (IntAct) [PMID 28877994]; SPECC1L (IntAct) [PMID 28877994]; SPG11 (IntAct); SPG21 (BioGRID) [PMID 35831314]; SPINT1 (IntAct) [PMID 28877994]; SPTA1 (IntAct) [PMID 12820899]; SPTAN1 (IntAct/BioGRID/HPRD) [PMID 11274145, 12820899, 17088250, 17607528, 22939629, 26344197 and 3 more]; SQSTM1 (IntAct) [PMID 28877994]; SRC (IntAct) [PMID 28877994]; SREBF2 (IntAct/BioGRID) [PMID 20936779]; SRRM2 (IntAct/BioGRID) [PMID 16159877, 28877994]; SRRT (IntAct) [PMID 28877994]; SSB (IntAct) [PMID 28877994]; SSR1 (IntAct) [PMID 28877994]; STARD10 (IntAct) [PMID 28877994]; STAT1 (IntAct/BioGRID) [PMID 20936779]; STIP1 (BioGRID) [PMID 33239621]; STK3 (IntAct/BioGRID) [PMID 32707033]; STOML2 (IntAct) [PMID 28877994]; STON2 (IntAct) [PMID 28877994]; STRAP (IntAct) [PMID 28877994]; STUB1 (IntAct/BioGRID) [PMID 28877994, 35831314]; STX3 (IntAct) [PMID 28877994]; STX6 (BioGRID) [PMID 34079125]; STX7 (BioGRID) [PMID 34079125].
SPTBN1 interacts with STXBP1 (BioGRID) [PMID 21866423]; STYXL1 (IntAct/BioGRID) [PMID 27880917]; SUGP1 (IntAct) [PMID 28877994]; SUGT1 (IntAct) [PMID 28877994]; SUMO1 (IntAct/HPRD) [PMID 17000644]; SUMO2 (BioGRID) [PMID 32786267]; SVIL (BioGRID) [PMID 12202484]; SYNCRIP (IntAct) [PMID 28877994]; SYNJ1 (IntAct) [PMID 28877994]; SYNPO (IntAct/BioGRID) [PMID 26496610, 28877994]; TAL1 (IntAct/BioGRID) [PMID 35140242]; TALDO1 (IntAct) [PMID 28877994]; TARDBP (IntAct) [PMID 28877994]; TBC1D2 (IntAct) [PMID 28877994]; TBC1D4 (IntAct) [PMID 28877994]; TBCK (IntAct/BioGRID) [PMID 32707033]; TBL1XR1 (IntAct) [PMID 28877994]; TBL2 (IntAct) [PMID 28877994]; TCEA1 (IntAct) [PMID 28877994]; TCOF1 (IntAct) [PMID 28877994]; TES (BioGRID) [PMID 28378594]; TFCP2 (BioGRID) [PMID 31501420]; TFG (IntAct) [PMID 28877994]; TFRC (IntAct/BioGRID) [PMID 28877994, 34709727]; TGFBR1 (BioGRID) [PMID 12543979].
SPTBN1 interacts with THAP3 (BioGRID) [PMID 21866423]; THG1L (IntAct) [PMID 28877994]; THOC6 (IntAct) [PMID 28877994]; TIMM50 (IntAct) [PMID 28877994]; TIPARP (BioGRID) [PMID 35439318]; TJP1 (IntAct) [PMID 28877994]; TJP2 (IntAct) [PMID 28877994]; TJP3 (IntAct) [PMID 28877994]; TLR6 (HPRD) [PMID 17000644]; TMEM43 (IntAct) [PMID 28877994]; TMOD1 (IntAct) [PMID 28877994]; TMOD3 (IntAct) [PMID 28877994]; TMPO (IntAct) [PMID 28877994]; TNIK (IntAct/BioGRID) [PMID 17043677, 31413325]; TNIP2 (BioGRID) [PMID 27609421]; TNKS1BP1 (IntAct/BioGRID) [PMID 22863883, 28877994]; TNRC6A (IntAct) [PMID 28877994]; TNRC6B (IntAct) [PMID 28877994]; TOM1 (IntAct) [PMID 28877994]; TOMM40 (IntAct) [PMID 28877994]; TPM1 (IntAct/BioGRID) [PMID 12543979, 28877994]; TRAF3IP1 (IntAct/BioGRID) [PMID 17043677, 31413325]; TRIM24 (BioGRID) [PMID 35803934]; TRIM25 (BioGRID) [PMID 29117863]; TRIM28 (IntAct) [PMID 28877994].
SPTBN1 interacts with TRIM37 (BioGRID) [PMID 33194618]; TRIM67 (BioGRID) [PMID 36215168]; TRIOBP (IntAct) [PMID 28877994]; TTC3 (IntAct) [PMID 35914814]; TUBA1B (IntAct) [PMID 28877994]; TUBG1 (BioGRID) [PMID 23443559]; TUFM (IntAct) [PMID 28877994]; TWF1 (IntAct) [PMID 28877994]; TWF2 (IntAct) [PMID 28877994]; TXN2 (BioGRID) [PMID 22939629]; UACA (IntAct) [PMID 28877994]; UBASH3B (BioGRID) [PMID 19380743]; UBB (IntAct) [PMID 28877994]; UBC (IntAct) [PMID 26496610]; UBL4A (BioGRID) [PMID 23246001]; UBQLN1 (BioGRID) [PMID 33277362]; UBR5 (BioGRID) [PMID 33777788]; UBXN1 (IntAct) [PMID 28877994]; UFL1 (BioGRID) [PMID 32807901]; ULK3 (BioGRID) [PMID 35271311]; UNC45A (IntAct) [PMID 28877994]; UNK (BioGRID) [PMID 25737280]; USP10 (BioGRID) [PMID 32382008]; USP11 (BioGRID) [PMID 36490346]; USP14 (BioGRID) [PMID 30425250].
SPTBN1 interacts with USP48 (BioGRID) [PMID 35831314]; USP5 (IntAct) [PMID 28877994]; USP7 (IntAct/BioGRID) [PMID 28877994, 35831314]; VCAM1 (IntAct) [PMID 22623428]; VCL (IntAct) [PMID 28877994]; VCP (IntAct/BioGRID) [PMID 28877994, 35562734]; VIL1 (IntAct) [PMID 28877994]; VIRMA (BioGRID) [PMID 29507755]; VMP1 (IntAct/BioGRID) [PMID 30833792]; VPS26A (IntAct) [PMID 28877994]; VPS37B (IntAct) [PMID 28877994]; VTA1 (IntAct) [PMID 28877994]; WDR1 (IntAct) [PMID 28877994]; WDR18 (IntAct) [PMID 28877994]; WDR33 (HPRD) [PMID 17000644]; WDR5 (IntAct/BioGRID) [PMID 28877994, 33022573]; WDR76 (BioGRID) [PMID 27248496, 31353912]; WDR77 (IntAct/BioGRID) [PMID 28877994, 28977470]; WDR82 (IntAct) [PMID 28877994]; WEE1 (IntAct/BioGRID) [PMID 25852190]; XRCC1 (IntAct) [PMID 28877994]; XRCC5 (IntAct) [PMID 28877994]; XRCC6 (IntAct) [PMID 28877994]; XRN1 (IntAct) [PMID 28877994]; XRN2 (IntAct) [PMID 28877994].
SPTBN1 interacts with YAP1 (IntAct/BioGRID) [PMID 28877994, 31501420]; YBX1 (IntAct) [PMID 28877994]; YES1 (IntAct) [PMID 28877994]; YWHAB (BioGRID) [PMID 35831314]; YWHAE (IntAct) [PMID 28877994]; YWHAG (IntAct/BioGRID/HPRD) [PMID 15324660, 35831314, 36931259]; YWHAH (IntAct/BioGRID) [PMID 36931259]; YWHAZ (IntAct/BioGRID) [PMID 15161933, 35831314]; ZBED1 (IntAct) [PMID 28877994]; ZBTB18 (IntAct) [PMID 35800763]; ZC3H18 (BioGRID) [PMID 29298432]; ZC3HAV1 (BioGRID) [PMID 29395067]; ZCCHC3 (IntAct) [PMID 28877994]; ZFP36L2 (BioGRID) [PMID 29449217]; ZFPL1 (BioGRID) [PMID 34079125]; ZMYND11 (HPRD) [PMID 17000644]; ZNF174 (HPRD) [PMID 17000644]; ZNF251 (BioGRID) [PMID 21866423]; ZNF317 (HPRD) [PMID 17000644]; ZNF512B (BIND/IntAct/BioGRID) [PMID 15231748]; ZNF585A (BioGRID) [PMID 26496610]; ZNF592 (HPRD) [PMID 17000644]; ZNF598 (BioGRID) [PMID 28685749]; ZNF687 (HPRD) [PMID 17000644]; ZNF703 (IntAct) [PMID 28877994].
SPTBN1 interacts with ZNF768 (HPRD) [PMID 17000644]; ZRANB1 (BioGRID) [PMID 35944360]; ZSCAN12 (HPRD) [PMID 17000644].